# pars anterior

Organism: Danio rerio
Source: ZFIN single-gene phenotypes, by affected structure or process
Aspect: zebrafish anatomy

The anterior portion of the adenohypophysis. Comprised of the proximal and rostral pars anterior.

Genes whose perturbation gives this phenotype (1):
- gli2a (GLI family zinc finger 2a): (physical object quality) gli2a<ty17a/ty17a> ZDB-PUB-081217-8

Further genes annotated to more specific terms (9):
gli2b, eya1, dmrta2, gli1, six1b, hey1, usp39, prop1, greb1

Identifier: ZFA:0001195
Synonyms: pars distalis
Parent terms: is a anatomical entity; is a portion of tissue; part of adenohypophysis
Child terms with annotated genes: rostral pars anterior (8); proximal pars anterior (8)
